Transcription factor: HMG20A (high mobility group 20A)
Species: Homo sapiens
Database: ChEA3 tissue library, skin
Content: genes co-expressed with the factor in samples of this tissue

Co-expressed genes (300):
HACD3, KLHL23, RP11-554D14.2, LDHB, NIPSNAP1, PPIL1, RP1-168P16.3, ENHO, IGF2BP3, HPCAL4, LIN28B, RP11-114H24.2, RIMS4, RBBP4, PPAT, ZIC5, MSH2, PARP1, MSH6, HNRNPC, ZIC2, AASS, PGK1, PATZ1, OGDHL,
LTA4H, PURG, RP11-254B13.4, ACVR2B, LAPTM4B, HSDL1, MSANTD3-TMEFF1, ADD2, IGF2BP1, CRYGD, CBX2, SNRPN, NUP210, VRK1, CCNG1, PNMA8A, RNF2P1, PHF21B, SALL2, CAMKV, PHC1, ADSL, NUDT10, MSX2P1, KLHL4,
EPHA7, RRM2P3, C16orf96, ARHGAP19, ZNF678, USP44, UGP2, MCM6, CRHR1, MCRIP2P1, POLR3G, SYNGR3, XRCC5, TMEM178B, ORC1, BEND4, RAB3C, ENO1, ZNF92, RPRM, MCM3, CECR2, RCOR2, ASB12, ALDH18A1,
ERLEC1P1, PODXL2, KIF1A, CACNG5, ARID3B, EMX1, DIPK1B, CRABP1, ZSCAN21, HDAC2, PFKM, PSIP1, TUNAR, PDZD4, CRIP3, NPM1, ENTREP2, HAUS6, CHD1L, SHD, VRTN, AC133141.1, NLN, HIC2, NUP205,
PDE9A, PPT1, RAC3, TRIM71, ZIC3, GFPT2, GALNT17, WDHD1, TUBB1P1, CDC25A, AGK, SYT6, CBS, LIN28A, RP11-136C24.1, PPM1E, CRYGEP, HIP1, AGTPBP1, PVALB, GINS1, EXTL2, GYG2, TET1, KIF5C,
ZDHHC22, JPH3, ATP5PO, ZMYM3, NUP160, NINL, GABRB3, TIMCC, ZNF589, DHFR, GBX1, OTX2, TMEM9, TUBB2B, NLGN4X, UNC13A, CPSF3, TGIF2, SALL4, CENPVL1, RP11-141O19.1, SCML2, SUPT16H, FGFR4, BEX3,
SULT4A1, RP11-568G11.5, AP000857.2, RPAP1, RP11-359P18.2, NR6A1, HDHD5, IPO9, NAP1L1, EARS2, RPA2, ACP1, EPHA8, VASH2, ILF2, UNC5D, RP11-344N17.2, USP28, SEPHS1, METAP1, SEPTIN3, CRIPTO, DTL, CCT3, CENPV,
ABCC8, CELSR3, CERS1, LRRC40, ISYNA1, PAICS, SYT1, ANKRD34B, GMNN, CCT2, ENAH, KCNG3, RP1-59B16.1, MDH1, CTB-52I2.4, ZFP42, CHST8, SCN4A, C1orf94, BNIP3P9, TERF1, CCT7, PHC1P1, PCID2, IPO5,
SLAIN1, G2E3, BUB1B, GLO1, NKAIN1, SINHCAF, KLHDC7A, GRID2, BRSK2, IGLON5, PTCD3, SCAMP5, PROKR1, SYT3, PHF6, HSP90AB1, JPH4, SLC7A3, NIFKP6, XRCC6, CAND2, RP11-753B7.2, PRDM14, PFAS, PODXL,
KIRREL2, TOMM20, RAB17, GLDC, CHST4, FREM2, MYH10, AIF1L, ZDHHC19, RND2, PACSIN1, RPS10P28, TAFA4, CRISPLD1, KDM1A, KNOP1, PSMA4, ZCCHC12, DNA2, CNMD, ZSCAN10, PCCB, NECAB2, NMRK2, P2RX2,
HSPD1, NUP93, DDX50P2, SMARCC1, PRDM13, EIF4E1B, GPR50, DNMT3B, CCT4P1, YBX2, C19orf84, CNTNAP2, L1TD1, LRFN1, NONO, PRDX2P3, GAL3ST3, TP53BP1, UCMA, ZFHX2, CDC7, ATP5F1B, ADCYAP1R1, SET, CHCHD3,
CCDC92B, RPL5, IGSF1, RBPMS2, GLA, LHFPL4, NOL11, TTLL4, NDC1, B3GALT1, SLC16A1, GH2, PABPC1L2B, GALNT13, SLC2A3, SLC25A13, GPBP1, GPN3, KCNQ2, KLKB1, IFT52, CLPSL2, MCM7, GSTM3P1, EXO1
